Therapeutic Target Database, literature-reported target

Drugs by highest clinical status
Investigative: ISIS 116625; ISIS 116648; ISIS 116632; ISIS 116631; ISIS 116670; ISIS 116654; CHIR-98014 (inhibitor); indirubin deriv. 8a (inhibitor); LEUCETTAMINE B (inhibitor); aloisine A (inhibitor)

Function: Requires primed phosphorylation of the majority of its substrates. Contributes to insulin regulation of glycogen synthesis by phosphorylating and inhibiting GYS1 activity and hence glycogen synthesis. Regulates glycogen metabolism in liver, but not in muscle. May also mediate the development of insulin resistance by regulating activation of transcription factors. In Wnt signaling, regulates the level and transcriptional activity of nuclear CTNNB1/beta-catenin. Facilitates amyloid precursor protein (APP) processing and the generation of APP-derived amyloid plaques found in Alzheimer disease. May be involved in the regulation of replication in pancreatic beta-cells. Is necessary for the establishment of neuronal polarity and axon outgrowth. Through phosphorylation of the anti-apoptotic protein MCL1, may control cell apoptosis in response to growth factors deprivation. Acts as a regulator of autophagy by mediating phosphorylation of KAT5/TIP60 under starvation conditions, leading to activate KAT5/TIP60 acetyltransferase activity and promote acetylation of key autophagy regulators, such as ULK1 and RUBCNL/Pacer. Constitutively active protein kinase that acts as a negative regulator in the hormonal control of glucose homeostasis, Wnt signaling and regulation of transcription factors and microtubules, by phosphorylating and inactivating glycogen synthase (GYS1 or GYS2), CTNNB1/beta-catenin, APC and AXIN1.
EC number: EC 2.7.11.26
Class: mRNA target
Synonyms: Serine/threonineprotein kinase GSK3A (mRNA); Serine/threonine-protein kinase GSK3A (mRNA); Glycogen synthase kinase3 alpha (mRNA); Glycogen synthase kinase 3 (mRNA); GSK3 alpha (mRNA); GSK-3 alpha (mRNA); GSK-3 (mRNA)
Gene: GSK3A
Target: GSK3A messenger RNA (GSK3A mRNA)
